Organism: Homo sapiens
Source: Harmonizome dataset CTD Gene-Chemical Interactions
Set type: chemical
Association: gene-chemical associations by manual literature curation
Measurement: association by literature curation

Genes (7):
UGT1A3 KCNH2 SLC22A5 UGT1A9 UGT1A7 UGT1A1 ABCC1

Set: grepafloxacin
Link: http://ctdbase.org/detail.go?type=chem&acc=C075375
